Gene set: TG(20:5(5Z,8Z,11Z,14Z,17Z)/18:2(9Z,12Z)/20:5(5Z,8Z,11Z,14Z,17Z))[iso3]
Species: Homo sapiens
Database: Harmonizome dataset HMDB Metabolites of Enzymes
Link: http://www.hmdb.ca/metabolites/HMDB10536
Set type: metabolite
Association: protein-metabolite associations by manual literature curation
Measurement: association by literature curation

Genes (26):
APOC2 CEL CES1 DGAT1 DGAT2 GPAT3 LIPC LIPE LIPF LIPG LPL MGLL MOGAT1 MOGAT2 MOGAT3 MTTP P4HB PLB1 PLIN4 PNLIP PNLIPRP1 PNLIPRP2 PNLIPRP3 PNPLA2 PNPLA3
PNPLA4
